Relations of Homo sapiens TSPY2 in curated interaction databases, through Pathway Commons

TSPY2 interacts with APP (BioGRID) [PMID 21832049]; C8orf33 (BioGRID) [PMID 33961781]; DPY30 (IntAct/BioGRID) [PMID 32296183]; FAAP100 (BioGRID) [PMID 33961781]; FAM163B (BioGRID) [PMID 33961781]; GDF11 (BioGRID) [PMID 33961781]; LHX3 (BioGRID) [PMID 33961781]; MAX (BIND) [PMID 12808131]; MYC (BIND) [PMID 12808131]; PDC (BioGRID) [PMID 33961781]; RSPH1 (BioGRID) [PMID 33961781]; TRIB1 (BioGRID) [PMID 33961781]; TSPY8 (BioGRID) [PMID 33961781]; TSPYL4 (BioGRID) [PMID 33961781].